Organism: Arabidopsis thaliana
Source: Gene Ontology annotations
Aspect: molecular function
Evidence codes: IBA biological aspect of ancestor; IDA direct assay; IEA electronic annotation

Genes annotated directly (8):
- AT5G01590 (histone-lysine N-methyltransferase ATXR3-like protein): enables, IDA PMID:23372012
- emb1211 (MORN (Membrane Occupation and Recognition Nexus) repeat-containing protein): enables, IDA PMID:23372012
- SECE1 (secE/sec61-gamma protein transport protein): enables, IEA
- Tic20-I (translocon at the inner envelope membrane of chloroplasts 20): enables, IDA PMID:23372012; IBA
- TIM17-1 (translocase inner membrane subunit 17-1): contributes to, IBA
- TIM17-2 (translocase inner membrane subunit 17-2): contributes to, IBA
- TIM17-3 (translocase inner membrane subunit 17-3): contributes to, IBA
- ycf1: enables, IDA PMID:23372012; IBA

Genes annotated directly: enables, IBA (19):
- TIM23-3 (translocase inner membrane subunit 23-3)
- ATOEP16-4 (Mitochondrial import inner membrane translocase subunit Tim17/Tim22/Tim23 family protein)
- AT5G24650 (Mitochondrial import inner membrane translocase subunit Tim17/Tim22/Tim23 family protein)
- SCY1 (SECY homolog 1)
- AT5G55510 (Mitochondrial import inner membrane translocase subunit Tim17/Tim22/Tim23 family protein)
- Tic20-IV (translocon at the inner envelope membrane of chloroplasts 20-IV)
- MEE67 (Mitochondrial import inner membrane translocase subunit Tim17/Tim22/Tim23 family protein)
- AT1G78720 (SecY protein transport family protein)
- SCY2 (SecY protein transport family protein)
- AT4G26670 (Mitochondrial import inner membrane translocase subunit Tim17/Tim22/Tim23 family protein)
- Tic20-V (TIC 20-v-like protein)
- AT3G25120 (Mitochondrial import inner membrane translocase subunit Tim17/Tim22/Tim23 family protein)
- TIM23-1 (translocase of inner mitochondrial membrane 23)
- AT2G34250 (SecY protein transport family protein)
- AT1G04945 (HIT-type Zinc finger family protein)
- Tic20-II (putative conserved protein ycf60)
- AT3G49560 (Mitochondrial import inner membrane translocase subunit Tim17/Tim22/Tim23 family protein)
- AT1G18320 (Mitochondrial import inner membrane translocase subunit Tim17/Tim22/Tim23 family protein)
- AT3G20920 (translocation protein-like protein)

Genes annotated directly: enables, IEA; IBA (6):
TIM23-2, AT5G50460, AT1G50400, TOM40, AT4G24920, AT3G48570

Further genes annotated to more specific terms (26):
- AT5G28750 (Bacterial sec-independent translocation protein mttA/Hcf106)
- YMF16
- FtsHi1 (FtsH extracellular protease family)
- APG2 (Sec-independent periplasmic protein translocase)
- TOM20-3 (translocase of outer membrane 20 kDa subunit 3)
- TIM44-1 (translocase inner membrane subunit 44-1)
- ycf2 (Ycf2)
- TOC75-III (translocon at the outer envelope membrane of chloroplasts 75-III)
- AT1G26090 (P-loop containing nucleoside triphosphate hydrolases superfamily protein)
- TOM22-V (translocase of outer membrane 22-V)
- SECA2 (Preprotein translocase SecA family protein)
- ALB3 (63 kDa inner membrane family protein)
- TOC33 (translocon at the outer envelope membrane of chloroplasts 33)
- HCF106 (Bacterial sec-independent translocation protein mttA/Hcf106)
- TOC34 (translocon at the outer envelope membrane of chloroplasts 34)
- TIM44-2 (translocase inner membrane subunit 44-2)
- TOM20-1 (translocase outer membrane 20-1)
- TOM20-2 (translocase outer membrane 20-2)
- TOM22-I (translocase of outer membrane 22-I)
- TOM20-4 (translocase of outer membrane 20-4)
- AGY1 (Albino or Glassy Yellow 1)
- EMB3144 (AAA-type ATPase family protein)
- emb2458 (FtsH extracellular protease family)
- EMB2083 (AAA-type ATPase family protein)
- MDH (malate dehydrogenase)
- FTSH12 (FTSH protease 12)

GO term: transmembrane protein transporter activity
Enables the transfer of a protein from one side of a membrane to the other.
Identifier: GO:0008320
Synonyms: protein transmembrane transporter activity
Parent terms: is a macromolecule transmembrane transporter activity; is a protein transporter activity
Child terms with annotated genes: proton motive force dependent protein transmembrane transporter activity (4); protein-transporting ATPase activity (24)
